cytosol to ERGIC protein transport
Bos taurus, Gene Ontology annotations

The directed movement of proteins from the cystosol to the endoplasmic reticulum-Golgi intermediate compartment (ERGIC).

Identifier: GO:0106273
Parent terms: is a protein transport
Aspect: biological process
Evidence codes: IEA electronic annotation; ISS sequence or structural similarity

Genes annotated directly (1):
- TMED10 (transmembrane p24 trafficking protein 10): involved in, ISS; IEA
